Organism: Homo sapiens
Source: Human Phenotype Ontology gene annotations

Genes with this phenotype in their diseases (7):
- CAPN15 (calpain 15): oculogastrointestinal-neurodevelopmental syndrome (OMIM:619318, 1/5)
- EDN1 (endothelin 1): auriculocondylar syndrome 3 (OMIM:615706, 1/9)
- FBXW7 (F-box and WD repeat domain containing 7): developmental delay, hypotonia, and impaired language (OMIM:620012, 1/35)
- GLI3 (GLI family zinc finger 3): Pallister-Hall syndrome (ORPHA:672, frequent); Pallister-Hall syndrome (OMIM:146510, frequent)
- MID1 (midline 1): Opitz GBBB syndrome (ORPHA:2745, frequent); X-linked Opitz G/BBB syndrome (OMIM:300000, 2/7)
- PHIP (PHIP subunit of CUL4-Ring ligase complex): PHIP-related behavioral problems-intellectual disability-obesity-dysmorphic features syndrome (OMIM:617991, 1/3)
- SPTBN1 (spectrin beta, non-erythrocytic 1): developmental delay, impaired speech, and behavioral abnormalities (OMIM:619475, 1/29)

Phenotype: Laryngeal cleft
Presence of a gap in the posterior laryngotracheal wall with a continuity between the larynx and the esophagus.
Identifier: HP:0008751
Synonyms: Laryngotracheal cleft; Laryngotracheoesophageal cleft i
Parent terms: is a Abnormal larynx morphology
